# voltage-gated calcium channel activity involved in cardiac muscle cell action potential

Organism: Sus scrofa
Source: Gene Ontology annotations
Aspect: molecular function
Evidence codes: IEA electronic annotation

Enables the transmembrane transfer of a calcium ion by a voltage-gated channel across the plasma membrane of a cardiac muscle cell that contributes to the depolarization phase of an action potential. A voltage-gated channel is a channel whose open state is dependent on the voltage across the membrane in which it is embedded.

Genes annotated directly (2):
- CACNA1C (calcium voltage-gated channel subunit alpha1 C): enables, IEA
- CACNA1D (calcium voltage-gated channel subunit alpha1 D): enables, IEA

Further genes annotated to more specific terms (1):
CACNA2D1

Identifier: GO:0086007
Parent terms: is a voltage-gated calcium channel activity
Child terms with annotated genes: voltage-gated calcium channel activity involved in AV node cell action potential (1); voltage-gated calcium channel activity involved in bundle of His cell action potential (1)
